Compound: ORIC-944
Species: Homo sapiens
Database: Probes & Drugs

Targets (5):
- AEBP2 (AE binding protein 2): biochemical pActivity 6.52
- EED (embryonic ectoderm development): biochemical pActivity 6.52
- EZH2 (enhancer of zeste 2 polycomb repressive complex 2 subunit): biochemical pActivity 6.52
- RBBP4 (RB binding protein 4, chromatin remodeling factor): biochemical pActivity 6.52
- SUZ12 (SUZ12 polycomb repressive complex 2 subunit): biochemical pActivity 6.52
